Gene set: MP:0001120 abnormal uterus morphology
Species: Mus musculus
Database: Enrichr library MGI Mammalian Phenotype 2017
Set type: genes associated with a phenotype

Genes (33):
- Abca1 (ATP-binding cassette, sub-family A member 1)
- Ahr (aryl-hydrocarbon receptor)
- Ash1l (ASH1 like histone lysine methyltransferase)
- Atm (ataxia telangiectasia mutated)
- Cacna2d2 (calcium channel, voltage-dependent, alpha 2/delta subunit 2)
- Cd44 (CD44 antigen)
- Cdh5 (cadherin 5)
- Cdkn1b (cyclin dependent kinase inhibitor 1B)
- Cenpb (centromere protein B)
- Chst8 (carbohydrate sulfotransferase 8)
- Col1a1 (collagen, type I, alpha 1)
- Csf2 (colony stimulating factor 2 (granulocyte-macrophage))
- Dlg1 (discs large MAGUK scaffold protein 1)
- Eef2k (eukaryotic elongation factor-2 kinase)
- Efemp1 (epidermal growth factor-containing fibulin-like extracellular matrix protein 1)
- Errfi1 (ERBB receptor feedback inhibitor 1)
- Esr1 (estrogen receptor 1 (alpha))
- Fshr (follicle stimulating hormone receptor)
- Fzd1 (frizzled class receptor 1)
- Ifngr1 (interferon gamma receptor 1)
- Igf2r (insulin-like growth factor 2 receptor)
- Kpna1 (karyopherin subunit alpha 1)
- Lepr (leptin receptor)
- Lhcgr (luteinizing hormone/choriogonadotropin receptor)
- Lhx3 (LIM homeobox protein 3)
- Lif (leukemia inhibitory factor)
- Nos2 (nitric oxide synthase 2, inducible)
- Npr2 (natriuretic peptide receptor 2)
- Pgr (progesterone receptor)
- Phb2 (prohibitin 2)
- Prkce (protein kinase C, epsilon)
- Pten (phosphatase and tensin homolog)
- Star (steroidogenic acute regulatory protein)
